Fat-fibroblast
Homo sapiens, Harmonizome dataset Tabula Sapiens Gene-Cell Associations

fibroblast from fat associated with CL_0000057 (Tabula Sapiens)

Set type: cell type
Association: gene-cell type associations by differential expression of gene across cell types
Measurement: gene expression by RNA-seq

Genes (100):
ACACB KLHL15 UAP1 DCUN1D3 CCDC71L NR4A3 RASD1 VASH2 SLC9B1 ROBO3 TGFBR3 NFIL3 GSN VWCE LTBP4 SPRYD3 CALHM2 DSE CHST12 MYC ANTXR2 MMP14 ZBTB16 SNTB2 RASA3
SYNE3 CSF1 CTSF RAMP2 USP18 BCL6 SNX21 TRAM2 RAI2 LAMC1 TMEM43 FSTL1 NID1 PLIN1 SH3PXD2B RECK CUTC PALM TTPAL PLIN4 ADA FOXN3 CHST7 JDP2 CDKN2C
APOL6 MT1M EPHB6 PLAGL1 CYBRD1 TMOD2 GFPT2 RDH10 SERPING1 ABHD5 OPHN1 PLEKHF1 CEBPD HIC1 FAXDC2 IGFBP5 COL6A2 PKDCC LLGL1 C1RL CBLB SLC9B2 CTSK ZBED3 FBN1
ANGPTL2 HAS1 MTURN ARMC2 PLEKHG4 TSPAN4 PXDC1 PROCR KLF4 RDH5 VIM CSAD EPHX1 TIMP3 SOCS3 ABL1 GHR IRF1 FOXO1 FGFR1 CEP126 REV3L ADAMTSL4 TRIP10 TIMP2
